Organism: Homo sapiens
Source: Harmonizome dataset TISSUES Text-mining Tissue Protein Expression Evidence Scores
Set type: tissue
Association: protein-tissue associations from automated text-mining of biomedical literature
Measurement: association by text-mining

Genes (371):
NAA10 SLC44A3 SPINK7 VPS35L DELEC1 TNRC6C CFAP251 RGS22 TP53 EPC2 EGFR AFAP1 NOX5 CCND1 RSRC2 FBXL19 CDX2 CASP3 YES1 CDH1 CCDC110 PTGS2 LDOC1 AKT1 LAMC2
MDC1 MIR185 PLCE1 RBM38 RASSF10 RARB HABP4 HOOK2 HNF4A PTPN21 ERBB2 SKP1 KRT4 CDKN2A CCNL2 GCAT BTG1 SHROOM2 BNC2 MIR21 DCAF1 WNT9B CENPF FHIT BIRC5
CHFR ADAMTS16 KDM4C SUSD2 HMX2 FNBP1 FRAT2 GML HOXA13 TENM2 MMP21 ANXA5 RBBP6 PDE4DIP KIF22 CCNB1 BECN1 HELZ HOXC5 PRDX1 WNT3 NKD2 NRDC HDAC10 GRB7
LYPD3 DGCR8 DROSHA KDM4B KRT6B BAX WIF1 HRAS GPX7 LTBP4 TFPI2 SPRR3 WNT10A WNT7B FRAT1 TTN RASSF1 CDKN1A CDH13 IGFBP3 ARHGAP5 GADD45B HOXC9 GADD45A RRM1
CAPNS1 SCGB3A1 CTHRC1 MTUS1 MAPK1 WNT2 AURKA FRK CBR3 CDKN1B WNT8A ONECUT3 MCM6 HOXC4 STAT3 SIAE RAD51 MIR25 SFN HNRNPL OSR2 SURF1 SMAD4 STC2 MYC
DOCK8 FSCN3 OXA1L PEBP1 TIMP3 CDK6 TMEFF2 MTOR GAST SMAD3 FSCN2 SRSF1 SOX17 RALB ZEB2 HOXB9 ATP5F1B CYBRD1 ETV4 C1QBP NOTCH1 GPR39 CLPP MIR27B MIRLET7C
ADAMTS9 AXL WNT8B IGF1R CTAG2 CLDN6 LGR5 DNMT1 CASP9 UPRT PTGER4 CAPN10 PTGES3 CDC5L AKAP12 JUN H2AX TGFB1 FZD5 WNT5B MMP26 RUNX3 HOXC6 XAF1 MIR192
HOXD10 INHBA PTK6 FOXH1 MIR10B OPN3 ABCC5 MIR22 IVL FOXE1 MUC4 S1PR5 MAPK3 HOXC8 MIRLET7B NDN SOX18 IGHV3-30 FTCD SKI FZD7 ASCL2 ATG5 BMP6 LEP
VEGFC KRT14 FGF6 GSK3B MDM2 SCGB1D1 GATA5 TDG CCN4 AKR1B10 GJB2 ETV1 PINX1 FABP5 MUC2 ZIC2 HDGF DCLK1 TYMS PSMB10 LATS2 MAGEC1 FGFR2 JAK2 DSC2
NCSTN WNT6 GADD45G S100A4 PCCA FSCN1 DICER1 PTPN1 VEGFA CHEK1 TFRC HOXA2 EPCAM PDPK1 SMARCD2 PIK3CA C19orf48P PTGES SYNE1 TYRO3 PARP1 WNT2B KLF4 PTEN PPARG
LEPR CXCL3 HSPA8 CAV1 MSH3 RNGTT FLOT1 SOD2 ME3 ADO ARF1 FBXO32 ATP12A ATP4A CCNA1 SFRP2 PDCD4 MAP1LC3B ANO1 TNFRSF12A DECR1 SIX1 YY1 AURKB RIPK1
BAD ERCC1 SPHK1 PANX1 NCR1 MTA1 TRPV4 CDK1 MT3 CMKLR1 EPX MAPK9 RARRES2 CDK2 MECOM RET KLF10 PCLAF HBD FGF7 MUC5B KRAS LAP3 CXCL2 MUC1
ID4 FGF8 CSN2 TOP2A DDIT3 HBB NR1H4 HIF1A S1PR3 DSC3 FASLG FBN2 BEST1 S1PR2 CUL1 GPX2 CD24 THBS2 ALDH1A1 RELN DMBT1 FGF2 GJA1 ATP2A1 RELA
TCL1A PPP1R1B MMP7 SREBF1 PTGDR GSTM2 ATOH1 KRT5 ERBB3 CYP2C9 CCL20 TBX1 HPGDS SP1 RNF8 GSTA4 MCM7 FGFR1 PRSS3 FOS PCK2 TNFRSF18 ATM CXCL8 GZMA
KLRK1 S1PR1 PCK1 CXCL9 ADIPOR2 SLC11A2 CDH2 ITGA4 ATF3 ADORA2A RALA XIAP KRT8 ADIPOR1 FBP1 RAC3 CCND2 NOTCH3 CIAO1 PDGFRL BCL2

Gene set: esophageal cell line
